Organism: Homo sapiens
Source: miEAA, miRWalk Pathways mature

microRNAs (46):
- hsa-miR-30a-5p
- hsa-miR-421
- hsa-miR-423-5p
- hsa-miR-1229-3p
- hsa-miR-320a-3p
- hsa-miR-33b-5p
- hsa-miR-132-3p
- hsa-miR-423-3p
- hsa-miR-877-3p
- hsa-let-7b-5p
- hsa-miR-671-5p
- hsa-miR-133a-3p
- hsa-miR-615-3p
- hsa-miR-193b-3p
- hsa-miR-365a-3p
- hsa-miR-128-3p
- hsa-miR-98-5p
- hsa-miR-221-3p
- hsa-miR-324-5p
- hsa-miR-92b-3p
- hsa-miR-92a-3p
- hsa-miR-100-5p
- hsa-miR-296-3p
- hsa-miR-301b-3p
- hsa-miR-18a-3p
- hsa-miR-15a-5p
- hsa-miR-484
- hsa-miR-155-5p
- hsa-miR-26b-5p
- hsa-miR-192-5p
- hsa-miR-30c-1-3p
- hsa-miR-30b-5p
- hsa-miR-93-3p
- hsa-miR-30c-2-3p
- hsa-miR-215-5p
- hsa-let-7e-5p
- hsa-miR-182-5p
- hsa-miR-196a-5p
- hsa-miR-1-3p
- hsa-miR-320b
- hsa-miR-335-5p
- hsa-miR-16-5p
- hsa-miR-124-3p
- hsa-miR-21-5p
- hsa-miR-1260b
- hsa-miR-25-3p

microRNA set: hsa03060 Protein export
